# LDB1

Organism: Homo sapiens
Source: miEAA, miRTarBase mature

microRNAs (58):
- hsa-miR-101-3p
- hsa-miR-1296-3p
- hsa-miR-1343-5p
- hsa-miR-1909-3p
- hsa-miR-1972
- hsa-miR-198
- hsa-miR-214-3p
- hsa-miR-215-3p
- hsa-miR-3123
- hsa-miR-3144-5p
- hsa-miR-3150a-3p
- hsa-miR-3175
- hsa-miR-3191-3p
- hsa-miR-3616-3p
- hsa-miR-3619-5p
- hsa-miR-3910
- hsa-miR-3919
- hsa-miR-4259
- hsa-miR-4266
- hsa-miR-4425
- hsa-miR-4436b-3p
- hsa-miR-4481
- hsa-miR-450b-3p
- hsa-miR-4632-5p
- hsa-miR-4652-5p
- hsa-miR-4668-5p
- hsa-miR-4695-5p
- hsa-miR-4745-5p
- hsa-miR-4779
- hsa-miR-491-5p
- hsa-miR-5089-5p
- hsa-miR-5187-5p
- hsa-miR-520a-5p
- hsa-miR-525-5p
- hsa-miR-548an
- hsa-miR-582-5p
- hsa-miR-6077
- hsa-miR-6504-3p
- hsa-miR-6510-5p
- hsa-miR-6513-5p
- hsa-miR-6722-3p
- hsa-miR-6728-5p
- hsa-miR-6735-5p
- hsa-miR-6753-3p
- hsa-miR-6758-5p
- hsa-miR-6763-5p
- hsa-miR-6773-3p
- hsa-miR-6810-5p
- hsa-miR-6825-5p
- hsa-miR-6856-5p
- hsa-miR-6873-5p
- hsa-miR-6879-5p
- hsa-miR-7107-3p
- hsa-miR-761
- hsa-miR-769-3p
- hsa-miR-7843-5p
- hsa-miR-939-5p
- hsa-miR-9500
